# protein urmylation

Organism: Caenorhabditis elegans
Source: Gene Ontology annotations
Aspect: biological process
Evidence codes: IBA biological aspect of ancestor; IEA electronic annotation

Covalent attachment of the ubiquitin-like protein URM1 to another protein.

Genes annotated directly (4):
- moc-3 (Molybdopterin-synthase sulfurtransferase): involved in, IBA
- tut-1 (Cytoplasmic tRNA 2-thiolation protein 1): involved in, IEA
- tut-2 (Cytoplasmic tRNA 2-thiolation protein 2): involved in, IEA
- urm-1 (Ubiquitin-related modifier 1 homolog): involved in, IBA; IEA

Identifier: GO:0032447
Parent terms: is a protein modification by small protein conjugation
